Interferon regulatory factor 3-interferon regulatory factor 5 complex
Homo sapiens, Harmonizome dataset COMPARTMENTS Text-mining Protein Localization Evidence Scores 2025

Link: http://amigo.geneontology.org/amigo/term/GO:0097085
Set type: cellular component
Association: protein-cellular component associations from automated text-mining of biomedical literature
Measurement: association by text-mining

Genes (13):
IRF5 IRF3 IFNA10 IFNA7 IFNA13 IFNA4 IFNA2 SDHB IRF7 RIGI CXCL10 IFNB1 IFNA1
